nasal cavity cancer
Homo sapiens, Alliance of Genome Resources disease annotations

A respiratory system cancer that is located in the nasal cavity.

Identifier: DOID:10811
Synonyms: malignant neoplasm of nasal cavities; malignant tumor of the nasal cavity
Parent terms: is a respiratory system cancer; is a nasal cavity disease; is a Sinonasal Neoplasms
Child terms with annotated genes: nasal type extranodal NK/T-cell lymphoma (6); nasal cavity carcinoma (2)
Evidence codes: IAGP association of genotype and phenotype

Associated genes (2):
- SOX2 (SRY-box transcription factor 2): implicated, IAGP PMID:23544055
- TP53 (tumor protein p53): implicated, IAGP PMID:19950227

Further genes annotated to more specific terms (8):
ABCB1 CD274 CLU FAS GPX3 PRDM1 SMARCB1 STAT3
